Organism: Pseudomonas aeruginosa PAO1
Source: Gene Ontology annotations
Aspect: biological process
Evidence codes: IMP mutant phenotype

Genes annotated directly (2):
- cbrB (two-component response regulator CbrB): involved in, IMP PMID:11401699
- pruR (proline utilization regulator): involved in, IMP PMID:12270821

GO term: positive regulation of L-proline catabolic process
Any process that activates or increases the frequency, rate or extent of L-proline catabolic process.
Identifier: GO:2001158
Synonyms: positive regulation of proline breakdown to glutamate; positive regulation of proline degradation to glutamate
Parent terms: is a positive regulation of catabolic process; is a positive regulation of amino acid metabolic process; is a positive regulation of small molecule metabolic process; is a regulation of L-proline catabolic process
Regulates: positively regulates L-proline catabolic process
